# regulation of platelet activation

Organism: Sus scrofa
Source: Gene Ontology annotations
Aspect: biological process
Evidence codes: IBA biological aspect of ancestor; IEA electronic annotation; ISS sequence or structural similarity

Any process that modulates the rate or frequency of platelet activation. Platelet activation is a series of progressive, overlapping events triggered by exposure of the platelets to subendothelial tissue.

Genes annotated directly (6):
- FCER1G (Fc epsilon receptor Ig): involved in, IEA
- GNAQ (G protein subunit alpha q): involved in, ISS
- HRG (histidine rich glycoprotein): involved in, IBA
- TEC (tec protein tyrosine kinase): involved in, IEA
- SYK (spleen associated tyrosine kinase): involved in, IEA; ISS
- FUNDC2 (FUN14 domain containing 2): involved in, ISS

Further genes annotated to more specific terms (25):
EMILIN2, GP5, SELP, PDGFB, SH2B3, GP1BB, PDPN, PDGFRA, C1QTNF1, PEAR1, SVEP1, MMRN1, PRKCA, APOE, ALOX12, F11R, ADGRG1, TLR4, CD9, GP9, CELA2, PRKCQ, ADAMTS18, TMX1, SERPINE2

Identifier: GO:0010543
Parent terms: is a regulation of cell activation
Regulates: regulates platelet activation
Child terms with annotated genes: negative regulation of platelet activation (10); positive regulation of platelet activation (7); regulation of platelet aggregation (16)
